Organism: Danio rerio
Source: FishEnrichr library Phenotype GeneRIF Predicted zscore
Set type: genes predicted for the term from their co-expression with genes already linked to it

Genes (79):
- ackr3b (atypical chemokine receptor 3b)
- add3a (adducin 3 (gamma) a)
- adgra2 (adhesion G protein-coupled receptor A2)
- akt2 (AKT serine/threonine kinase 2)
- amotl2a (angiomotin like 2a)
- angptl1a (angiopoietin like 1a)
- canx (calnexin)
- ccdc80 (coiled-coil domain containing 80)
- ccl25b (C-C motif chemokine ligand 25b)
- cd2ap (CD2 associated protein)
- cdh2 (cadherin 2, type 1, N-cadherin (neuronal))
- cdh5 (cadherin 5)
- cdon (cell adhesion associated, oncogene regulated)
- col1a1b (collagen, type I, alpha 1b)
- creb3l2 (cAMP responsive element binding protein 3 like 2)
- crip2 (cysteine rich protein 2)
- ctsk (cathepsin K)
- cxcl18b (chemokine (C-X-C motif) ligand 18b)
- dpt (dermatopontin)
- dusp6 (dual specificity phosphatase 6)
- ednraa (endothelin receptor type Aa)
- egfl7 (EGF like domain multiple 7)
- egr1 (early growth response 1)
- ephb4b (eph receptor B4b)
- flt4 (fms related receptor tyrosine kinase 4)
- fn1a (fibronectin 1a)
- fn1b (fibronectin 1b)
- fosab (Fos proto-oncogene, AP-1 transcription factor subunit b)
- fosl2 (FOS like 2, AP-1 transcription factor subunit)
- foxq1b (forkhead box Q1b)
- frem1b (Fras1 related extracellular matrix 1b)
- gas6 (growth arrest specific 6)
- gna12a (G protein subunit alpha 12a)
- gpc4 (glypican 4)
- grhl1 (grainyhead like transcription factor 1)
- hapln1a (hyaluronan and proteoglycan link protein 1a)
- igf2b (insulin like growth factor 2b)
- il6st (interleukin 6 cytokine family signal transduce)
- itgav (integrin subunit alpha V)
- itgb1a (integrin subunit beta 1a)
- jdp2b (Jun dimerization protein 2b)
- kdrl (kinase insert domain receptor like)
- kita (KIT proto-oncogene, receptor tyrosine kinase a)
- klf6a (KLF transcription factor 6a)
- krt8 (keratin 8)
- lama5 (laminin subunit alpha 5)
- lamb1a (laminin subunit beta 1a)
- loxl3b (lysyl oxidase like 3b)
- ltbp3 (latent transforming growth factor beta binding protein 3)
- mdka (midkine a)
- mmp14a (matrix metallopeptidase 14a (membrane-inserted))
- mmp14b (matrix metallopeptidase 14b (membrane-inserted))
- mmp15a (matrix metallopeptidase 15a)
- mmp2 (matrix metallopeptidase 2)
- net1 (neuroepithelial cell transforming 1)
- notch2 (notch receptor 2)
- notch3 (notch receptor 3)
- pard6gb (par-6 family cell polarity regulator gamma b)
- pax6a (paired box 6a)
- pax9 (paired box 9)
- pdgfrb (platelet-derived growth factor receptor, beta polypeptide)
- pmelb (premelanosome protein b)
- prkar1aa (protein kinase, cAMP-dependent, regulatory, type I, alpha (tissue specific extinguisher 1) a)
- scinla (scinderin like a)
- sdc4 (syndecan 4)
- socs3a (suppressor of cytokine signaling 3a)
- sox18 (SRY-box transcription factor 18)
- sparc (secreted protein, acidic, cysteine-rich (osteonectin))
- spry4 (sprouty homolog 4 (Drosophila))
- tbx18 (T-box transcription factor 18)
- tcf21 (transcription factor 21)
- tcf7l1a (transcription factor 7 like 1a)
- tie1 (tyrosine kinase with immunoglobulin-like and EGF-like domains 1)
- timp2a (TIMP metallopeptidase inhibitor 2a)
- tjp2b (tight junction protein 2b (zona occludens 2))
- vegfaa (vascular endothelial growth factor Aa)
- wls (Wnt ligand secretion mediator)
- wnt5b (wingless-type MMTV integration site family, member 5b)
- yap1 (Yes1 associated transcriptional regulator)

Set: endocardium development
